Organism: Arabidopsis thaliana
Source: Gene Ontology annotations
Aspect: biological process
Evidence codes: IDA direct assay; IEA electronic annotation

Genes annotated directly (1):
- AAE3 (AMP-dependent synthetase and ligase family protein): acts upstream of or within, IDA PMID:22447686 | involved in, IEA

GO term: oxalate catabolic process
The chemical reactions and pathways resulting in the breakdown of oxalate, the organic acid ethanedioate.
Identifier: GO:0033611
Synonyms: ethanedioate catabolic process; ethanedioic acid catabolic process; oxalate breakdown; oxalate catabolism; oxalate degradation; oxalic acid catabolic process
Parent terms: is a oxalate metabolic process; is a dicarboxylic acid catabolic process
